Organism: Homo sapiens
Source: Enrichr library DisGeNET
Set type: genes associated with a disease
Resource: https://www.disgenet.org

Genes (71):
UGT1A1, ZNF410, PMCH, FASTK, F3, RAG2, VCAM1, RNGTT, AP5Z1, PKD1, FBXW7, COMP, LINC01194, SCLT1, ATRX, LUC7L, TEK, TFRC, CD19, UGT1A, NPRL3, OR10A4, MST1, HBS1L, HBZ,
LMNA, ADCY9, TRIM9, RN7SL263P, COL9A1, ABCA1, COL9A2, SCN2A, KLF1, ATR, MYB, CEBPD, PSMA5, TCHP, SMARCA4, SCN8A, HBG2, HMOX1, HBQ1, HBG1, LMLN, HBA2, COL9A3, KRT90P, G6PD,
CD37, HBB, TGFBR3, HP, ZMPSTE24, EPGN, EPB42, SMARCA2, ADCY6, TP53, TMPRSS13, MSMB, HBFQTL2, NSD1, BCL11A, HBA1, RUNX1, DOCK11, SFXN1, SEA, CD34

Gene list: alpha^+^ Thalassemia
